# GPBP1L1

Organism: Homo sapiens
Source: Enrichr library BioPlex 2017
Set type: proteins that physically interact with the named protein or belong to its complex
Resource: http://bioplex.hms.harvard.edu/

Genes (38):
- ACAD11 (acyl-CoA dehydrogenase family member 11)
- EIF3H (eukaryotic translation initiation factor 3 subunit H)
- CNOT11 (CCR4-NOT transcription complex subunit 11)
- AP1B1 (adaptor related protein complex 1 subunit beta 1)
- PIP4K2C (phosphatidylinositol-5-phosphate 4-kinase type 2 gamma)
- ECD (ecdysoneless cell cycle regulator)
- ZBTB1 (zinc finger and BTB domain containing 1)
- NANOS2 (nanos C2HC-type zinc finger 2)
- DCAF5 (DDB1 and CUL4 associated factor 5)
- TSSC4 (tumor suppressing subtransferable candidate 4)
- EPB41L5 (erythrocyte membrane protein band 4.1 like 5)
- CNOT8 (CCR4-NOT transcription complex subunit 8)
- EIF3C (eukaryotic translation initiation factor 3 subunit C)
- EIF3M (eukaryotic translation initiation factor 3 subunit M)
- AP2S1 (adaptor related protein complex 2 subunit sigma 1)
- PIP4K2B (phosphatidylinositol-5-phosphate 4-kinase type 2 beta)
- MCRS1 (microspherule protein 1)
- PIP4K2A (phosphatidylinositol-5-phosphate 4-kinase type 2 alpha)
- UTP6 (UTP6 small subunit processome component)
- SNRNP200 (small nuclear ribonucleoprotein U5 subunit 200)
- QRSL1 (glutaminyl-tRNA amidotransferase subunit QRSL1)
- CNOT10 (CCR4-NOT transcription complex subunit 10)
- AP2M1 (adaptor related protein complex 2 subunit mu 1)
- PLCD3 (phospholipase C delta 3)
- PDCD2L (programmed cell death 2 like)
- KANSL2 (KAT8 regulatory NSL complex subunit 2)
- METAP2 (methionyl aminopeptidase 2)
- TC2N (tandem C2 domains, nuclear)
- AP2A2 (adaptor related protein complex 2 subunit alpha 2)
- CNOT9 (CCR4-NOT transcription complex subunit 9)
- EIF3E (eukaryotic translation initiation factor 3 subunit E)
- SNRPF (small nuclear ribonucleoprotein polypeptide F)
- EIF3A (eukaryotic translation initiation factor 3 subunit A)
- CNOT6L (CCR4-NOT transcription complex subunit 6 like)
- CNOT2 (CCR4-NOT transcription complex subunit 2)
- AMPD2 (adenosine monophosphate deaminase 2)
- CNOT1 (CCR4-NOT transcription complex subunit 1)
- AP2A1 (adaptor related protein complex 2 subunit alpha 1)
